Disease: Joubert Syndrome 26
Species: Xenopus tropicalis
Database: Alliance of Genome Resources disease annotations
Description: A Joubert syndrome characterized by global developmental delay and cerebellar hypoplasia that has material basis in homozygous mutation in the KIAA0556 gene on chromosome 16p12.
Identifier: DOID:0110995
Synonyms: JBTS26; KATNIP & KIAA0556-RELATED DISORDERS; KATNIP-RELATED CONDITION; KIAA0556-RELATED DISORDERS
Parent terms: is a Joubert syndrome
Evidence codes: IEA electronic annotation

Associated genes (1):
- katnip (katanin interacting protein): implicated via orthology, IEA based on KATNIP (Hsa), Katnip (Mmu)
